Organism: Mus musculus (genes given as human orthologs)
Source: Harmonizome dataset MPO Gene-Phenotype Associations
Set type: phenotype
Association: gene-phenotype associations from phenotyping studies of knockout mice
Measurement: association by various assays depending on phenotype

Genes (52):
FOXO1 LRP6 NEGR1 ADIPOR2 SIK3 PRKAR2B CRBN CBL SLC27A5 INS LIPE AKT1 PRKAB1 CAV1 CDKAL1 JUND MAPK8IP1 GPAM SERPINE1 PPARD MGLL ITPRID2 RETN HIF1AN G0S2
ACOT13 PLIN5 AGRP AKT2 NR2C2 PPARGC1A CXCL14 PCK1 SERTAD2 SRA1 CD36 GATM STARD10 SOCS2 TLR4 PANK1 FABP1 CES1 PLIN2 SLC13A5 SCP2 LEP SCD DGAT1 NR1D1
SREBF1 PRKCD

Gene list: decreased liver triglyceride level
reduced concentration of naturally occurring esters of three fatty acids and glycerol in the liver; triglycerides are widespread in adipose tissue, commonly circulate in the blood in the form of lipoproteins, and are involved in the process of bidirectional transference of adipose fat and blood glucose with the liverower than normal concentration of triacylglycerols in the liver (Mammalian Phenotype Ontology, MP_0009356)
Link: http://www.informatics.jax.org/searches/Phat.cgi?id=MP:0009356
